Organism: Xenopus laevis
Source: Gene Ontology annotations
Aspect: molecular function
Evidence codes: IEA electronic annotation

Genes annotated directly (1):
- mchr1.2.L: enables, IEA

GO term: melanin-concentrating hormone receptor activity
Combining with the cyclic peptide hormone melanin-concentrating hormone to initiate a change in cell activity.
Identifier: GO:0030273
Synonyms: MCH receptor
Parent terms: is a G protein-coupled receptor activity; is a protein-hormone receptor activity
